Organism: Macaca mulatta
Source: Gene Ontology annotations
Aspect: cellular component
Evidence codes: IEA electronic annotation

Genes annotated directly: located in, IEA (5):
AZU1, LAMP1, LAMP2, VAMP7, VAMP8

GO term: azurophil granule membrane
The lipid bilayer surrounding an azurophil granule, a primary lysosomal granule found in neutrophil granulocytes that contains a wide range of hydrolytic enzymes and is released into the extracellular fluid.
Identifier: GO:0035577
Synonyms: primary granule membrane
Parent terms: is a lysosomal membrane; is a secretory granule membrane; part of azurophil granule
